Organism: Homo sapiens
Source: miEAA, NPInter mature

microRNAs (4):
- hsa-miR-185-3p
- hsa-miR-296-3p
- hsa-miR-4306
- hsa-miR-4644

microRNA set: BAD
